Organism: Bos taurus
Source: Gene Ontology annotations
Aspect: biological process
Further genes annotated only to more specific terms: 1021
Evidence codes: IEA electronic annotation

Genes annotated directly (2):
- IL1B (interleukin 1 beta): involved in, IEA
- NMD3 (NMD3 ribosome export adaptor): involved in, IEA

GO term: positive regulation of RNA biosynthetic process
Any process that activates or increases the frequency, rate or extent of RNA biosynthetic process.
Identifier: GO:1902680
Synonyms: positive regulation of RNA anabolism; positive regulation of RNA biosynthesis; positive regulation of RNA formation; positive regulation of RNA synthesis; up regulation of RNA anabolism; up regulation of RNA biosynthesis
Parent terms: is a positive regulation of macromolecule biosynthetic process; is a positive regulation of RNA metabolic process; is a regulation of RNA biosynthetic process
Regulates: positively regulates RNA biosynthetic process
Child terms with annotated genes: positive regulation of single stranded viral RNA replication via double stranded DNA intermediate (2); positive regulation of DNA-templated transcription (1020)
